Organism: Homo sapiens
Source: Enrichr library Rummagene transcription factors
Set type: gene sets mined from supplementary tables of open-access papers
Resource: https://rummagene.com/

Genes (244):
A4GALT ABCB1 ADAM19 ADAMTS12 ADAMTSL1 ADGRL4 ADM AGPAT4 AGRN ALCAM ANKRD42 AOX1 APOL1 APOL2 APOL3 APOL4 ARRDC3 ATL3 ATP8B3 B2M B3GALT5 B9D2 BCAR1 BCAR3 BCL3
BDKRB1 BHLHE40 BIRC3 BMP1 BOD1 BOD1L2 C1QTNF1 C1R C1S CASP3 CASP4 CASP5 CCBE1 CCL2 CD82 CDK15 CEACAM21 CFAP299 CLDN1 COL12A1 COL4A5 COL6A2 CPA3 CRABP2 CRAT
CRYZL1 CSF1 CXCL1 CXCL2 CXCL3 CYB5A CYP20A1 DALRD3 DAP DCBLD1 DKK1 DNAJB4 DNAJC10 DNAJC25 DNAJC25-GNG10 DNALI1 DNASE1L1 DPF3 DSEL DUSP8 DYNLT1 DYRK1B E2F8 ECE1 EDIL3
EFEMP1 EGFR ENC1 ENG EREG EVI2A EVI2B F2R FAM3A FHL3 FIBCD1 FOXA1 G0S2 GADD45B GAS6 GDA GLIS2 HEMK2 HERPUD2 HOXC13 HOXC9 IFI44 IFIT2 IL15 IL1B
IL6ST IL7R INF2 IPPK IRF1 IRX3 ITGA2 ITM2B JAG1 JPH2 JUN KCNK1 KLF10 KLHL23 LAMA3 LAMB2 LGR4 LIFR LIMK1 LOXL2 LPAR1 LPIN2 LTBP3 MAP3K3 MAP3K5
MAP3K9 MAPKAPK3 MEIS2 MGMT MIER1 MSRB3 MYCT1 NALF1 NCK1 NFIX NFKB2 NFKBIA NMI NPTX1 NR2F1 NR3C1 NRG1 NRIP1 NRP1 OAS2 OSR2 OTUD4 PARP9 PDGFB PDGFC
PDLIM5 PEX2 PHLDA1 PLA2G4C PLAU POC1A POSTN PPARG PPP3CA PRCP PRKCA PSD3 PTPRN2 PXDN RAB23 RAI14 RASGRF2 RASSF1 RBM43 RBM7 RDH10 RGS17 RUNX2 S100A3 SAMD9L
SAMHD1 SCYL2 SDC4 SERPINB2 SERPINE1 SERTAD3 SIAH1 SIRPB1 SIRPG SIX1 SLC14A1 SLC25A38 SLC46A3 SLIT2 SMOX SNAP25 SNRPB SOX9 SP140 SP140L SPTLC3 SQOR SRCAP SSBP1 SSC5D
STAM2 STAT3 STEAP3 STX1A SUN1 SYCP2 SYDE1 SYNJ2 TAF2 TAP1 TBX3 TCEAL1 TCF4 TIFA TIPARP TM2D2 TMEM132A TMEM156 TMEM200A TMEM45A TMEM92 TNPO1 TOX2 TRAF2 TRAIP
TREX1 TRIM25 TRIM56 VASP VIT WASL WEE1 WNT5A WNT7B XRCC2 ZC3H18 ZC3H7B ZC3HAV1 ZIC2 ZMIZ2 ZNF445 ZNF569 ZNF703 ZSCAN2

Gene set: PMC9314667-Table 1.xlsx-Regulons-IRF1 IRF1
Study: PMC9314667
